GO0019904 protein domain specific binding
Homo sapiens, miEAA, miRWalk GO mature

microRNAs (167):
hsa-miR-134-5p, hsa-miR-195-5p, hsa-miR-769-3p, hsa-miR-31-5p, hsa-miR-30a-3p, hsa-miR-212-3p, hsa-miR-10a-5p, hsa-miR-365a-3p, hsa-miR-16-5p, hsa-miR-425-3p, hsa-miR-378a-3p, hsa-miR-941, hsa-miR-193a-5p, hsa-miR-26a-5p, hsa-miR-1910-5p, hsa-miR-590-3p, hsa-miR-433-3p, hsa-miR-22-3p, hsa-miR-18a-5p, hsa-miR-1296-5p, hsa-miR-25-3p, hsa-miR-9-3p, hsa-miR-138-5p, hsa-miR-361-3p, hsa-miR-330-3p,
hsa-miR-423-5p, hsa-miR-191-5p, hsa-miR-148a-3p, hsa-miR-103a-3p, hsa-miR-153-3p, hsa-miR-378a-5p, hsa-miR-760, hsa-miR-320a-3p, hsa-miR-21-5p, hsa-miR-339-5p, hsa-miR-423-3p, hsa-miR-10b-5p, hsa-miR-30c-5p, hsa-let-7f-1-3p, hsa-miR-454-3p, hsa-let-7e, hsa-let-7a-5p, hsa-miR-133a-3p, hsa-miR-421, hsa-miR-92b-3p, hsa-miR-24-3p, hsa-miR-342-3p, hsa-miR-1229-3p, hsa-miR-148b-3p, hsa-miR-181b-5p,
hsa-miR-27a-3p, hsa-miR-374b-5p, hsa-miR-19a-3p, hsa-miR-500a-3p, hsa-miR-30a-5p, hsa-miR-7-5p, hsa-miR-3187-3p, hsa-let-7c-5p, hsa-miR-128-3p, hsa-miR-125b-5p, hsa-miR-215-5p, hsa-miR-802, hsa-miR-222-3p, hsa-miR-26b-5p, hsa-miR-744-5p, hsa-miR-106b-5p, hsa-miR-204-5p, hsa-miR-124-3p, hsa-miR-141-3p, hsa-miR-519d-3p, hsa-let-7e-5p, hsa-miR-29b-3p, hsa-miR-96-5p, hsa-miR-23a-3p, hsa-miR-935,
hsa-miR-100-5p, hsa-miR-101-3p, hsa-miR-30b-5p, hsa-miR-29a-3p, hsa-miR-324-5p, hsa-miR-296-3p, hsa-miR-766-3p, hsa-miR-1236-3p, hsa-miR-372-3p, hsa-miR-218-5p, hsa-miR-1226-3p, hsa-miR-130b-5p, hsa-miR-151a-3p, hsa-miR-505-5p, hsa-miR-18a-3p, hsa-miR-146a-5p, hsa-miR-196a-5p, hsa-miR-210-3p, hsa-miR-199a-3p, hsa-miR-15a-5p, hsa-miR-17-5p, hsa-miR-214-3p, hsa-miR-93-5p, hsa-miR-129-5p, hsa-miR-374a-5p,
hsa-miR-422a, hsa-miR-106b-3p, hsa-miR-17-3p, hsa-miR-197-3p, hsa-miR-340-3p, hsa-let-7b-5p, hsa-miR-132-5p, hsa-miR-132-3p, hsa-miR-193b-3p, hsa-miR-125a-5p, hsa-let-7f-5p, hsa-miR-320b, hsa-miR-340-5p, hsa-miR-32-5p, hsa-miR-99b-5p, hsa-miR-1260b, hsa-miR-199a-5p, hsa-miR-99a-5p, hsa-miR-144-3p, hsa-miR-15b-5p, hsa-miR-361-5p, hsa-miR-186-5p, hsa-miR-137-3p, hsa-miR-155-5p, hsa-miR-328-3p,
hsa-miR-1-3p, hsa-miR-192-5p, hsa-miR-615-3p, hsa-miR-27b-3p, hsa-miR-92a-3p, hsa-miR-302b-3p, hsa-miR-142-5p, hsa-miR-331-3p, hsa-let-7d, hsa-miR-20a-5p, hsa-miR-324-3p, hsa-miR-375-3p, hsa-miR-93-3p, hsa-miR-455-3p, hsa-miR-9-5p, hsa-miR-489-3p, hsa-miR-1301-3p, hsa-miR-940, hsa-miR-122-5p, hsa-miR-3909, hsa-miR-484, hsa-miR-769-5p, hsa-miR-130b-3p, hsa-miR-30e-3p, hsa-miR-424-5p,
hsa-miR-181a-5p, hsa-miR-373-3p, hsa-miR-33a-5p, hsa-miR-335-5p, hsa-miR-99b-3p, hsa-miR-296-5p, hsa-miR-19b-3p, hsa-miR-221-3p, hsa-miR-98-5p, hsa-miR-34a-5p, hsa-miR-149-5p, hsa-miR-877-5p, hsa-miR-330-5p, hsa-miR-183-5p, hsa-miR-23b-3p, hsa-miR-877-3p, hsa-miR-520h
